Organism: Homo sapiens
Source: Harmonizome dataset GO Biological Process Annotations 2015
Set type: biological process

Genes (163):
ABHD2, ACHE, ADM, ADORA3, ADRB1, AGER, AIF1, AIMP1, ALOX15, APOA1, APOD, APOE, AQP1, ARF4, ARG1, ARHGEF19, BAX, BCL2, BNC1, C6orf89, CASP3, CCL2, CCL20, CCM2L, CCN2,
CCR1, CCR2, CD44, CDH3, CDK1, CELSR1, CHL1, CNN2, COL3A1, CORO1B, CRP, CSPG5, CTNNA1, CX3CR1, CYP1A1, DCBLD2, DCN, DPYSL3, DRD2, DRD5, DSP, DST, ELK3, EPO, ERBB2,
ERBB3, EREG, F2, F2R, F2RL2, F2RL3, FGF10, FGF2, FGF7, FGFR1OP2, FGFR3, FN1, FOXF1, GAP43, GFAP, GIP, GIPR, GLI3, GRHL3, GRIN2A, GRIN2C, HHEX, HMOX1, HOXB13, ID3,
IL24, INS, ISL1, ITGA9, ITGB3, ITGB4, JAK2, JAM3, JUN, KLK6, KLK8, KRT6A, LGALS1, LOX, LYN, LYVE1, MACF1, MAP2K1, MAP3K1, MATN2, MATN4, MAX, MDK, MIA3, NEFL,
NF1, NLRP6, NMNAT3, NOG, NOL3, NREP, NRG1, NRP1, NTRK1, NTRK3, OPRM1, PAK1, PATE4, PAX6, PDGFA, PDGFB, PDGFRA, PDGFRB, PDX1, PLLP, POFUT3, POU2F3, POU5F1, PPARA, PPARD,
PTK7, RAC1, RAF1, RPS6KB1, RTN4RL1, RTN4RL2, S100A8, SCARB1, SCRIB, SDC1, SDC2, SLC11A1, SLC1A2, SLC1A3, SMAD1, SMAD3, SOD1, SOD2, SOX2, SPRR3, SRSF5, TGFA, TGFB1, TGFB2, TGFBR1,
TGFBR2, TNC, TNFRSF1A, TPM1, TSPO, TXN2, UCK2, VANGL2, VASH1, VWF, WNT1, WNT5A, WNT5B

Gene list: response to wounding
Any process that results in a change in state or activity of a cell or an organism (in terms of movement, secretion, enzyme production, gene expression, etc.) as a result of a stimulus indicating damage to the organism. (Gene Ontology, GO_0009611)
Link: http://amigo.geneontology.org/amigo/term/GO:0009611
